Organism: Xenopus laevis
Source: Alliance of Genome Resources disease annotations
Evidence codes: IEA electronic annotation

Associated genes (27):
- foxp3.L (forkhead box P3 L homeolog): marker via orthology, IEA based on FOXP3 (Hsa)
- cd82.L (CD82 molecule L homeolog): marker via orthology, IEA based on CD82 (Hsa)
- tymp.L (thymidine phosphorylase L homeolog): marker via orthology, IEA based on TYMP (Hsa)
- tp53.S (tumor protein p53 S homeolog): marker via orthology, IEA based on TP53 (Hsa)
- tmbim6.S (transmembrane BAX inhibitor motif containing 6 S homeolog): marker via orthology, IEA based on TMBIM6 (Hsa)
- fgfr3.S (fibroblast growth factor receptor 3 (achondroplasia, thanatophoric dwarfism) S homeolog): implicated via orthology, IEA based on FGFR3 (Hsa)
- cd82.S (CD82 molecule S homeolog): marker via orthology, IEA based on CD82 (Hsa)
- bax.L (BCL2-associated X protein L homeolog): marker via orthology, IEA based on BAX (Hsa)
- fosl1.S (FOS-like antigen 1 S homeolog): marker via orthology, IEA based on FOSL1 (Hsa)
- brip1.L (BRCA1 interacting DNA helicase 1 L homeolog): marker via orthology, IEA based on BRIP1 (Hsa)
- fgfr3.L (fibroblast growth factor receptor 3 (achondroplasia, thanatophoric dwarfism) L homeolog): implicated via orthology, IEA based on FGFR3 (Hsa)
- birc2.L (baculoviral IAP repeat containing 2 L homeolog): marker via orthology, IEA based on BIRC2 (Hsa)
- bax.S (BCL2-associated X protein S homeolog): marker via orthology, IEA based on BAX (Hsa)
- fosl1.L (FOS-like antigen 1 L homeolog): marker via orthology, IEA based on FOSL1 (Hsa)
- timp2.S (TIMP metallopeptidase inhibitor 2 S homeolog): marker via orthology, IEA based on TIMP2 (Hsa)
- smad3.L (SMAD family member 3 L homeolog): marker via orthology, IEA based on SMAD3 (Hsa)
- timp2.L (TIMP metallopeptidase inhibitor 2 L homeolog): marker via orthology, IEA based on TIMP2 (Hsa)
- fos.L (FBJ murine osteosarcoma viral oncogene homolog L homeolog): marker via orthology, IEA based on FOS (Hsa)
- fgf7.L (fibroblast growth factor 7 L homeolog): marker via orthology, IEA based on FGF7 (Hsa)
- fos.S (FBJ murine osteosarcoma viral oncogene homolog S homeolog): marker via orthology, IEA based on FOS (Hsa)
- birc2.S (baculoviral IAP repeat containing 2 S homeolog): marker via orthology, IEA based on BIRC2 (Hsa)
- foxp3.S (forkhead box P3 S homeolog): marker via orthology, IEA based on FOXP3 (Hsa)
- smad3.S (SMAD family member 3 S homeolog): marker via orthology, IEA based on SMAD3 (Hsa)
- tp53.L (tumor protein p53 L homeolog): marker via orthology, IEA based on TP53 (Hsa)
- tmbim6.L (transmembrane BAX inhibitor motif containing 6 L homeolog): marker via orthology, IEA based on TMBIM6 (Hsa)
- adar.S (adenosine deaminase, RNA-specific S homeolog): marker via orthology, IEA based on ADAR (Hsa)
- fgf7.S (fibroblast growth factor 7 S homeolog): marker via orthology, IEA based on FGF7 (Hsa)

Disease: cervical squamous cell carcinoma
A cervix carcinoma that has material basis in squamous cells of the cervix.
Identifier: DOID:3744
Synonyms: squamous cell carcinoma of cervix; squamous cell carcinoma of the cervix uteri
Parent terms: is a squamous cell carcinoma; is a cervix carcinoma
